Organism: Rattus norvegicus
Source: Gene Ontology annotations
Aspect: cellular component
Evidence codes: IBA biological aspect of ancestor

Genes annotated directly (3):
- Dmxl2 (Dmx-like 2): part of, IBA
- Dmxl1 (Dmx-like 1): part of, IBA
- Rogdi (rogdi atypical leucine zipper): part of, IBA

GO term: RAVE complex
A multisubunit complex that in Saccharomyces is composed of three subunits, Rav1p, Rav2p and Skp1p. Acts transiently to catalyze assembly of cytoplasmic V1, with membrane embedded V0 to form the V-ATPase holoenzyme.
Identifier: GO:0043291
Parent terms: is a protein-containing complex; part of cytoplasm
